ZIC5 (Homo sapiens): relations recorded in curated interaction databases

ZIC5 interacts with CIC (BioGRID) [PMID 29844126]; H4C1 (BioGRID) [PMID 30804502]; H4C11 (BioGRID) [PMID 30804502]; H4C12 (BioGRID) [PMID 30804502]; H4C13 (BioGRID) [PMID 30804502]; H4C14 (BioGRID) [PMID 30804502]; H4C15 (BioGRID) [PMID 30804502]; H4C16 (BioGRID) [PMID 30804502]; H4C2 (BioGRID) [PMID 30804502]; H4C3 (BioGRID) [PMID 30804502]; H4C4 (BioGRID) [PMID 30804502]; H4C5 (BioGRID) [PMID 30804502]; H4C6 (BioGRID) [PMID 30804502]; H4C8 (BioGRID) [PMID 30804502]; H4C9 (BioGRID) [PMID 30804502]; POU5F1 (BioGRID) [PMID 26687479]; TNIP2 (BioGRID) [PMID 27609421].